Natural killer cell, Eye
Homo sapiens, CellMarker 2.0

Cell Ontology: CL:0000623
Papers: Intraocular dendritic cells characterize HLA-B27-associated acute anterior uveitis. eLife 2021 (PMID 34783307)
Tissue: Eye
Condition: normal

Marker genes (2):
- GNLY (granulysin): experiment (PMID 34783307)
- IL7R (interleukin 7 receptor): experiment (PMID 34783307)
